Organism: Homo sapiens
Source: singleCellBase
Tissue: Bladder

Markers, PMID 32460812 (4):
- KRT13 (keratin 13)
- UPK3A (uroplakin 3A)
- UPK2 (uroplakin 2)
- Upk18

Cell type: Urothelial cells, Bladder
Papers: Single-cell RNA sequencing reveals the tumor microenvironment and facilitates strategic choices to circumvent treatment failure in a chemorefractory bladder cancer patient
